Gene list: Prdm14
Organism: Mus musculus (genes given as human orthologs)
Source: Harmonizome dataset JASPAR Predicted Mouse Transcription Factor Targets 2025
Set type: transcription factor
Association: target gene-transcription factor associations predicted using known transcription factor binding site motifs
Measurement: association by computational motif search
PR domain containing 14. This gene encodes a member of the PRDI-BF1 and RIZ homology domain containing (PRDM) family of transcriptional regulators. The encoded protein may possess histone methyltransferase activity and plays a critical role in cell pluripotency by suppressing the expression of differentiation marker genes. Expression of this gene may play a role in breast cancer. [provided by RefSeq, Dec 2011] (NCBI Entrez Gene Database, 63978)
Link: https://ncbi.nlm.nih.gov/gene/383491

Genes (1767):
SYCP3 PRAMEF7 VN1R5 DEFA6 ALYREF SPIN2B PRL ZNF34 KLK1 OR5B3 RBMY1D EIF1AY OR5P2 SERPINA3 CLDN34 MRGPRX1 KRTAP4-5 FBXW12 OR2AG2 SSX4B IFNA7 SPOP ZNF845 MAGEA10 OR8G5
MAGEB6 PRSS2 OR4C15 OR4X2 OR4A16 OR8K3 SPATA31F1 FAM9B CD300LF MSANTD5 CATSPERG SERPINA1 CDC5L BCL2A1 OR4B1 CYP3A5 NLRP4 ZNF429 IFIT1B MNDA KLRB1 LOC107987479 OR5H15 S100A9 SERPINB6
OR14A2 KLRC1 SIRPB1 SLCO1A2 LILRB5 KRT6C SLC29A4 C1QB SERPINB9 ZNF274 HAVCR1 ALKBH6 IL4 H1-2 RINL ZNF233 SCTR OBP2B NXF2 SCO2 TPSB2 TAS2R10 SERPINB3 HBA2 OGFOD3
HEXD HSD3B1 OR6B3 OR4C46 TEX13D TAF7L CLEC10A METAP2 OR7A17 MSANTD4 CES2 KHDC1L SH2D6 ACD HOOK2 GKN1 CDHR3 MAPK13 LGALSL EMCN TCL1B POFUT1 PLAGL2 POTEA NLRP9
ZNF780A DDX5 CEP95 MIOX TNFRSF10D MTERF1 GAL3ST3 OR52R1 MRPS16 EGFL7 TRIM43B HAMP GINS2 TNFRSF14 SULT2A1 APOL3 POU5F1 TAS2R14 PDZD2 SLFN12L REG1B OR2H1 SYCN OR2A1 CSTA
TP53RK OR10A3 MS4A6A RNASE3 OR4D2 EIF4A3 ZNF892 OR2A14 NAT8 CCNDBP1 ASIC3 RRAD GBP6 CYP2A7 CLEC2D H2AL3 KREMEN2 PAPPA2 TMBIM6 KCNC3 EMILIN1 DHDDS SYNGAP1 CLEC4C GALNTL6
NKX6-3 GZMB PLEKHB1 B3GALT2 LY6S TLCD4 MYOZ3 LIPE BST2 SPINK9 MS4A1 CCM2 PSMA7 ZNF740 KCNMA1 MIA3 LRPAP1 SLC22A17 MEGF8 PABPC3 MAP4K2 PRR15 CAMKK1 CIAO2B TLDC2
GRHPR OR14C36 CKS1B LMBR1 MIURF ALOX12B IL11RA ADRA2B MAPK1 BPIFA1 PVALB REXO2 MAPKBP1 GSTM1 FGF22 SF3B4 WDR77 LGALS3 SLC60A2 CAPNS1 CFLAR DUSP28 GABRB2 CACNA2D3 OR4K15
CCDC61 SAMD11 P2RX6 PLEKHA6 NLRP2 OR4C16 KRT16 OR10AD1 PGF UGT1A7 EIF5AL1 SLC4A1 OTOP1 PNMA8B CXCL3 LYPD3 MRPL3 PIGA A1BG OAS1 DDX59-AS1 KIF22 PLA2G4F KDM4D HNF1A
RDH16 CDC123 ORM2 GIMAP8 C1S OR10G9 LATS2 KCTD14 ZNF212 ANO1 CCDC97 TM9SF1 ANG DSG3 LHFPL3 ELMO3 PIP5KL1 ZNF724 ERG28 DHRS7 FBXL15 PIH1D1 CLASP1 DYNLT1 PDE4A
RPL3L PZP AOC1 PLA2G4D H2AB2 ENO1 FAM135B MAPRE2 RP9 RPTN TRUB2 NSUN5 DMTF1 LGI1 NEU4 GPCPD1 SYTL4 DNAL4 NRXN2 ATP1A4 ATP6V1F TXNDC8 IGFBP4 MACROD1 CLNS1A
REL PTPMT1 ACOT9 CD55 PANX3 CTU1 NANOS3 AWAT2 CHRM1 UBE4A CHIA OR51E1 OPRL1 OTOG CD209 OR10AG1 OR4F17 INSR CTXND1 MYO7B GPRASP2 CDH15 FCGR2C LAPTM5 SARM1
CELF2 LY6L OR52A5 OR11L1 SHOC1 MYOD1 TREML1 SLC13A3 ABCA2 ZNF426 COX4I2 SLC2A1 ENPP6 BTRC DOC2A SHH BNIP5 TIPE2 TMEM63C GPR17 PLPPR3 ICAM2 KPNA6 CDKN2B PPY
CCNG1 NR5A1 GLIPR1L1 TRIM42 KISS1 ARHGAP9 LRRC74B PCDHGA5 TBX6 CES1 SPAG8 KIF12 SLIT3 UNC13D MPP2 FA2H YAE1 KIF2B RGS8 SAR1A EMP3 L3MBTL1 FAM171B CTHRC1 BLTP3A
SOS1 MYDGF CPZ INHA SMAD5 IDUA IRGM LCE5A ABCB1 LCLAT1 OR8J3 USP2 AMOT MCCC1 PPP1R16B CTF1 UBE3A PRDM14 GRN ECI2 CUBN IGFBP6 RIMS3 HPCA SH2D3C
HCFC1R1 THOC6 CHORDC1 LRRC20 RALGAPA1 TNNI3 OR6S1 CYP2S1 TTC34 WTAP COL2A1 H4C15 VSIG2 CATSPERZ BLTP3B SEMG2 TOP2B MAD2L1 UGDH GNL3L ZC3H7B TRAPPC11 MPZ MOB4 PABPC4
LTK GPX3 KCNV2 NLRC4 RRAS CFAP141 BRD1 RPL15 SLC6A4 NDUFB11 SPART ZNF561 SENP2 SNAP29 PI4KA DMRT1 PRR29 DUOX1 CRYGC RORA MZF1 CS U2SURP ADGRF5 SOAT2
CROCC2 SAXO5 BLZF1 CELA3A PELP1 ATOSB MPP3 SLC47A1 LTF BCL6B MOGAT1 NEK2 PPP1R14A SLC12A5 MPG SLC4A9 OR2T5 TRIM62 AKAP5 GPAT3 COPS2 SOX1 RIT2 TMEM35A USHBP1
SMG5 TMEM79 CSTL1 CLCNKA DEFB4B KRTAP5-11 DMRT2 CCNYL1 IMMT SHC1 MRRF UGP2 ABTB2 SCN1B HLA-DMB APOD LZTS1 RGS11 AP2M1 ADRB3 DNAJC5 ATP5PB SLC10A5 VWF SLC45A1
FANCB MOSPD2 SCARF2 SP9 KRTAP4-3 KANSL1 MAPK1IP1L CASQ2 DGKD PROM1 TMT1A AK2 POLE3 MIA GM2A DHX37 NUMB TM4SF4 DEF6 DNAAF4 DESI2 SBK3 PPIG EML6 GAS2L3
VAMP2 H2AC4 USP25 SPINT4 FRAT1 OR51F1 MICU1 TLCD2 SLC38A1 OR6C68 PRNP PPP4R3C CDIPT PRICKLE3 PBX2 OR52P1 TRAPPC6B ADCY10 OR8G3 SND1 BLTP1 LRRC71 IER3 SMIM15 CPNE3
PMPCB SEMA3D PRP4K ARL13B CLDND1 TMEM89 ZNF475 OR5D3 CCDC28B SLC39A14 ASGR1 SLC60A1 FAM20C IGF2 CFAP43 ITPRIP MYBPH OR7D4 SLC4A5 PHF11 GLMN OR56B1 TEX101 NRROS ATP4B
PNMA6F HSD17B10 TBX5 DENND4C ST6GAL1 SYMPK PARD6A REXO1 CD6 DNPEP KLK13 TDRD7 DNAJC28 CCDC186 LAMP2 HSD17B2 PTP4A3 SCN3A S100A4 JCHAIN RTN4RL2 STK36 RNF25 KLF17 ARID5A
PMS2 NOL3 IL11 TMEM190 SNRPD2 SCN7A OR52I1 MEI1 OSBPL5 DNALI1 CENPS-CORT DPY30 OR5K3 CPNE1 CWC15 BECN2 TMEM184A MYCBP2 TRIM21 RAG2 SEC61B SCEL CUEDC2 FBXL13 ARMC10
ALG2 GRB14 TOMM22 OR9I1 CAPN3 MYH7 CAPN9 ALDH16A1 NUDT5 RNF114 PMAIP1 HSPA14 CDNF MSANTD7 TFB2M CNST CYTIP AQP8 TRIM5 HID1 RETNLB PCDHGA8 ASB6 TCEAL8 SH2D1B
PLEC TNKS2 SLC35B1 SLC9A4 THBD TAS2R13 DRAP1 FAM209B TIRAP HTR2C UPK1A CLDN16 FAM124B DORIP1 AADACL4 FAM32A ERICH1 DDAH2 PHAF1 CDC14A CD74 OR7G2 SLC38A11 TSPYL5 BAIAP3
ACKR5 ARHGAP30 LRCH4 FBXO24 ZNF652 DAGLB TEKT1 HNF4G EMD RASGRF2 IGFBP2 LGALS12 STIL DNAH1 OR4S2 MKNK2 ST20-MTHFS SLC38A5 AIF1L TRIM6-TRIM34 ZNF354B OR8H3 TSNAX BRICD5 KRT26
PRSS37 F11R HPS3 MCM7 HAPLN4 SPEM1 MOCS1 TRIM71 PCDHB5 SYCP2L GUCA1B CHST13 TES ELOVL7 LCN6 NACA INTS3 SCNN1B DENND6B KLC3 FKBP1C NUAK1 DCTN4 RASA3 TMED10
RPL35 NFYC TSNAX-DT ARHGEF38 PPT1 XK TSPOAP1 CYP2F1 SLC45A4 EVI5 PRKRA PJVK GPR52 ZMIZ2 INS SLC22A3 SLC49A3 ABCF2 ROBO4 SDR9C7 ZFP92 NPY5R CLCN7 FKBPL GPRC5B
RECK CCDC169-SOHLH2 PKNOX1 FRMPD3 CIMAP2 ARG2 SCAND3 ZWINT CSPG5 ATF4 NEO1 TLE5 CCDC74A LEPROTL1 GSDMC CDK5R1 NCAPG SH3BP4 COL11A2 DEPDC7 PTPN6 ZNF667 WDR35 MDK LRRC24
SPHK1 ZCCHC4 NOTCH3 CALB1 SARDH COA4 ALKAL1 EMID1 FMNL1 PRMT6 EDF1 DYDC1 CDK2AP1 CCR6 SAP18 PHEX RBM12B RPLP2 CCDC185 SELENBP1 AGTR1 BRIX1 PRC1 AHCTF1 MAT1A
MATCAP2 ERMARD DYNLT2 CXXC1 MAPRE1 MRPL41 SRP54 CARD19 PCDHGA11 ST18 EXOSC5 BCKDHA UNC45A MMP1 USP32 CCDC69 RPS13 FBXO7 LDHD MS4A2 KCNA4 MTRF1 CLEC7A ZNF850 R3HDM4
FAM111A SEMA6D CD40 CCDC66 BRCA2 AOPEP MMP28 TAC4 LACTB TEDDM1 TVP23A SLC25A34 CNGA1 HAPLN1 GPS2 OLR1 SYT9 MAFF DDOST RXRB SLC39A7 OR10P1 MRM2 MT3 WDR74
PACRG PRKN FBXW11 PPL LCN10 SLC16A4 AGRP RPS5 PRRC2C OR2A4 FAXC SMIM40 PPP4R4 OR5B2 ANKRD61 WNT10A AKNAD1 ATP6V0D2 VCL CCL23 PHOX2B LOC390937 MERTK CC2D2A KRT222
BLK MGST3 INTS6 STOM SPTBN4 BLVRB CAPN11 BPNT1 NINJ1 OPTC AVPR1A SULT1C3 SH3BGRL2 GEMIN5 CFAP144 MOGAT2 SMPD1 PNPLA7 HMCN1 AASS LRRC25 EPS8L3 NPHS2 ZNF451 ZNF597
GNPNAT1 OTP SRRM3 KCTD19 LRRC36 SLC44A4 CREB3L4 MPHOSPH9 MTRFR NPRL2 TNNT3 KRTAP5-2 RANGAP1 ADGRB1 BATF3 SLC34A1 OAS3 TCP11X1 MORN4 SMARCC1 VMO1 SDCBP2 NDN PRICKLE4 PTGDR2
INSYN2B APEX2 ANKRD42-DT MYO1G MID1IP1 AQP11 CNOT9 SDR42E1 SCRN2 PCDHA4 EML2 RGS16 VDAC2 RGS20 F13B LARGE2 TTF2 TAS2R7 SRFBP1 IFT43 AREG TTC39C VPS37A TNNC1 TMEM11
CREG1 LOC102724560 KBTBD11 CRACR2A KIAA0040 FBXO27 PRPF40B SUV39H1 SFTPC RRP1B TP63 PHKA1 INTS10 RRAGA SULT1A4 DPEP3 NAXD RAPGEFL1 TGFBR2 DNAJC17 ZFYVE19 CHD7 TUBB3 ANKRD39 ZNF775
EID3 DLL4 KRTAP10-11 NOVA2 UBE2Z PTF1A SYS1 FANK1 DTX4 MS4A14 MAMLD1 PTPRN ATP12A CEACAM19 CLVS2 FOXJ3 TTL PLAAT3 CD37 HRH4 OR52B4 LDHB RPL18A MED28 KRTAP13-3
IL1B PTTG1IP RBM17 SLC6A17 AKR1C1 FFAR4 IGSF9B GDAP1 ZBTB24 PDP2 RMDN1 TRARG1 MAB21L4 WFDC11 ANXA3 COL6A5 CCL8 CFAP161 HPGDS IL18BP SHISAL2B PRSS54 HAUS5 SIAH1 GPR151
FAABTP IFNGR1 SCAMP5 MAML2 GLIPR1L2 ZNF385C GPRC5C PDE1C VPS35 ORC6 ERICH6 OR2W1 PYCR2 HSPBAP1 ZNF48 SEPTIN1 GFOD2 IL17F PRSS33 PCP2 TP53TG5 SLC39A2 SLC6A20 RNASEH2B RGS4
GPER1 GGA1 PHETA1 SH2D4B GOSR2 RBMXL1 ZNF280D FAM43A FAM110A TFDP1 DOCK11 PEX16 PPP2R5B NANOS1 PLD5 RNASET2 GGCT RALGAPB MRPS31 NKRF LRR1 DHRS4L2 CRYBA1 C1QTNF1 MAGEB2
TMEM18 ANKFY1 PLCD3 ACBD4 TASL SLC9A9 C1QTNF4 SCGB3A2 RBM18 C5AR1 BRCC3 TRMT9B TYK2 KRTAP4-1 DLEC1 EPN2 ADARB2 MAP3K2 CD36 UBE2E3 POLRMT IFT70B POLR3D NOL10 EDC4
UBC MTPAP NOL12 CD48 RIIAD1 TMOD3 TAF12 ZFPM1 MAPK7 PATE2 ASPG AK1 ATAD2B CCDC126 GGCX POLR2J3 ALPK2 ADRM1 FGF6 PWP2 OR2AJ1 MYEF2 SH3RF1 CDHR2 ORAI3
MBOAT1 GRM6 RPS6KB2 STARD5 TIE1 EIF4G3 THEM5 KRT78 POLA2 HSPH1 B3GNT6 BEX2 SFXN3 TFF3 RAMAC TSGA10IP FKBP11 KCNA7 WHAMM SWAP70 TCTN3 RSPO4 GHSR ROPN1L GUCY2C
WARS2 DCPS DEDD SRSF7 PSCA NPFF DLC1 TUBB4A TFPT ASAP2 DMAP1 PKIG BECN1 GTF3C4 AK8 PLXNB3 TMEM235 MORN3 GCN1 FAM204A RRAGB APH1A CMC1 PLPP7 KNCN
OR11H7 STX11 ADAMTS7 PAQR7 ATOH1 RPS9 HMMR NUDCD2 SLC8A1 IFI30 TEX11 CLCA2 RBM8A RAB2B PMIS2 CLDN11 CD96 ACAD10 ENTPD7 TIGIT SERPINB1 VIL1 NMS CCDC107 BUB1
ASDURF SLC8B1 CDHR5 ATMIN OR7G1 HDAC6 CASP8 KATNB1 CFAP73 ACER2 TSLIG3A SCNN1G NMUR1 TEX44 SSTR5 SMPD2 PPIL6 CIMIP7 PLA2G7 MARCHF1 OCIAD1 NEUROD2 RAB33B GMNC GUCY2D
OR5M3 EDEM3 EMC9 UBL4A ARHGEF10 ZSCAN18 BCL11B SMIM8 DPEP2 U2AF2 ITGA8 ATP6AP1 KLHDC1 CBR1 DEFB129 MC1R TBC1D32 IDI2 GNAO1 SPNS1 M1AP MRPL16 ACVR1C RWDD4 GYS1
ZC2HC1B SRMS NPW SERPIND1 IL36R OR6C70 SLC35A2 MBNL3 TMEM150B GGACT ODAD4 NODAL DLL3 SP8 FGD5 BAMBI SGPP2 APOA5 SLC34A2 BARD1 FURIN SYP MYBPC3 KLHL11 LUC7L
EXOSC10 HVCN1 LSM14B TENT5B GPRC5A PTPRB RXRG PEBP4 NANOG CLPS SEMA3B IFT52 BCL7A PPCDC AHCY RPAP1 TTC39A RCSD1 PRPF3 LIPM ANXA7 SLC2A12 APBA1 CACNA1F CHMP2A
FBXO44 CCND3 SCML4 LIX1 ITPK1 ELL2 GOLT1A CTSS KIFC3 SPATC1 CABP2 SCD KCNJ13 PHACTR1 CDCA3 SLTM MIIP SNAP47 RHOH PLS1 NOL11 ABRACL TRMT2B ZNF280C ENO2
FAM91A1 PUS1 HNF1B MYO1H JMJD4 MEF2B PKHD1L1 RPS6KC1 FGL1 ST3GAL1 CILP2 OVOL3 TPRG1L IYD RAMP1 DHCR7 ARHGEF9 TNFSF9 CEP131 GSDMA TMPRSS4 RNF215 PARP3 CDPF1 HDAC7
ARMCX5-GPRASP2 SRP72 CXADR PSMF1 ZKSCAN5 CARD9 EFNA1 CDC42EP5 XIRP1 ABCA4 GPATCH2L SART1 RASAL3 INAFM2 SHF SEMA3F AHSG IGSF8 TBC1D4 GIMAP5 TGIF2LY FNDC9 DCAF10 ADAMTS20 SAXO1
POLD2 RAB3IL1 BEST1 UBE2Q2 HAUS2 LRRC57 TSACC ERN1 SH2B3 ANGPTL2 CNTN5 FHDC1 OR2AK2 RANBP17 MRPS22 CREBL2 RAB2A ADSS1 ADCY1 ANP32A OR9Q2 DUSP29 KLHL41 MAGEC3 UTP25
OST4 DIRAS2 RBM10 NTAQ1 MLLT11 BFAR PDRG1 HOXB7 MYH8 PRKCSH RPL29 CRYBB1 PSMD13 MOG TNNC2 DNMT3L ZBTB33 TAF7 FUNDC1 CPSF6 OR10G3 BLMH EIF2S1 PABPC1L2B BSX
ABI2 MTFP1 ZNF853 SNX2 TUBA4A TUBB XRCC2 MAP4K5 SMCO4 SERPINA2 COLQ MYCN ABCF3 DYRK3 TSPEAR CCDC42 PDZD4 PEX12 KIRREL2 SGIP1 LAIR1 CD59 SACK1A LMF1 AGFG1
AATF PGGHG FSCB SLC26A8 COX7A1 ART5 HMGN5 CIDEC IBA57 FGF9 VWA3A OR5C1 EBF1 LZTS2 CHAMP1 ACTR10 CX3CL1 COX5B ZFAND5 EXOSC9 LRRC14 VPS51 RECQL4 KNG1 CFAP90
GRXCR2 TWF2 HINT3 TTC33 MBNL1 PNPLA2 PTPN3 CXCL12 SNCG CHEK2 XCR1 HIGD1B USP9X SPATA45 TAS2R1 MICA OR4E1 OR6C75 CLEC4D ALDH1A1 HS3ST3A1 ERC2 LRRC66 CEACAM20 OTC
WAC NAP1L2 SEC61G STPG2 SERPINA5 TMEM62 TIFAB KIAA0753 TXNDC17 RASGEF1B HS6ST1 ADGRG5 HIF1AN KLF3 AP1M2 CCDC91 GABPB1 RPL26 PSMC6 KIF3A IKZF4 MPPED1 ACKR4 FASTKD4 LRRC39
OR5AN1 SNRNP27 OXT IFT88 GPR179 ZNF747 FEM1B ADD2 TARM1 ZAR1 SEPTIN8 FMO1 EPCAM PCK2 SMIM47 VEGFC SEPSECS PPP3CA GINS1 IPO4 CAGE1 UFD1 PHPT1 PKMYT1 SLC35E2B
CEL INPP5A SLC22A7 SIVA1 UMPS RNF5 TBXA2R KTI12 PROZ UBE2F FOXA3 IL17B FAM3B PTGES3 ERICH5 WDR38 EEF1AKMT2 INO80 MAP7 UBE2V1 JTB GOLM1 SLC66A2 MROH7 C3
CCDC177 GLIPR1 ABCD1 TMEM225 DNAJB6 MATK CCER2 TMEM210 ATP6V1G2 LIPH GATA1 CORO1B TTYH1 MISP TENT5D LHX8 NEIL2 PSMD9 MYCBP COX7A2L SLC6A12 ENSA SLC61A1 RAB9A OR4D6
MEN1 NDUFB2 SLC30A10 TOX4 ESAM LNX1 NOSIP IBTK PRRG2 FRMD8 DPH1 OR8A1 IRX5 DBNDD1 GMPPA GREM1 DNAL1 LBX1 ANAPC2 SSNA1 ZNRF1 EIF5B TXNDC9 ACAA1 SLC6A15
BTK SELENOI PGRMC1 RAP1GAP2 PDLIM2 HEY2 RABGAP1 ZBTB26 ZBTB6 TRIM65 TGFB1I1 SPATA2 ARMH3 KRT15 ATXN7L2 UFL1 RIOX1 SLC6A1 DEGS1 FMNL3 MBOAT2 ZMAT2 BTBD19 HES7 IGFLR1
ETV3L CRLS1 MOCS2 ATG16L2 C1QTNF5 OR10W1 ITLN1 CPAP CAPZB POLR1G HOXB4 TEX36 SORBS3 SRGAP2 MS4A3 LRRTM2 TBC1D9 S100A14 ZNF142 AP1G2 PPP1R27 CASQ1 SPMIP6 FPR2 GAS2L2
OR4C5 MMP3 GLI2 PDPK1 AMN1 PCBP3 PRDX4 MATN1 TMEM255B SLC38A8 SPG21 SMIM22 PNKP SP7 MSL3B EFR3A SNAP91 KLHL6 GALM ZXDC IL2RG PSMD8 FLCN KPRP NEURL2
PPIE ACTRT1 CTAG1B LRP1B CCDC39 FAM8A1 RWDD2B KRT33A DIABLO TKT XYLT1 TMEM120A ARHGDIA TIMM21 PGLYRP4 MCCC2 SALL1 LSM12 IRF7 DDX24 RAB5C UBR7 GON7 PCYT1B BCL2L14
SNCB ARMCX4 MSTN MOSPD1 GPATCH3 SDHAF3 RHOJ SELENOW OSGIN2 RINT1 ABCA5 PRPF6 TBX4 PIGV FOXK2 NALCN TPBG TMPRSS5 CCR3 ZKSCAN7 AIMP2 EGR2 TEX46 CLN6 PPP5C
ADARB1 MICOS13 RAB43 IL12B GLMP ADAMTS13 MAPK8IP2 DZIP3 CIP2A RANBP3L STAB2 VIM STIM1 MRPS11 PMEPA1 SULT1C4 TSSK4 ZSCAN26 IPO9 CD200R1 TGOLN2 TADA3 PRR23B DCAF7 PLA2G2F
PROK1 GFRA2 ZNF768 S1PR1 PDE6A TOM1L2 AZGP1 ARHGDIB GABRG2 MAMDC4 OLIG2 NR2E3 PAX9 MED12 MIPEP CUTA DSCAM
